# mRNA 5'-splice site recognition (GO:0000395)

Organism: Homo sapiens
Source: miEAA, GO Annotations indirect mature

microRNAs (116):
- hsa-miR-296-3p
- hsa-miR-6782-5p
- hsa-miR-4762-5p
- hsa-miR-508-5p
- hsa-miR-128-3p
- hsa-miR-183-5p
- hsa-miR-27b-3p
- hsa-miR-6745
- hsa-miR-552-5p
- hsa-miR-4537
- hsa-miR-6776-3p
- hsa-miR-375-3p
- hsa-miR-508-3p
- hsa-miR-622
- hsa-miR-15b-5p
- hsa-miR-4651
- hsa-miR-15a-5p
- hsa-miR-424-5p
- hsa-miR-107
- hsa-miR-4653-3p
- hsa-miR-6735-5p
- hsa-miR-9-5p
- hsa-miR-608
- hsa-miR-3681-3p
- hsa-miR-218-5p
- hsa-miR-1255b-2-3p
- hsa-miR-4801
- hsa-miR-98-5p
- hsa-miR-377-3p
- hsa-miR-513a-3p
- hsa-miR-3129-3p
- hsa-miR-4252
- hsa-miR-6792-5p
- hsa-miR-6753-5p
- hsa-let-7f-5p
- hsa-miR-1-3p
- hsa-miR-744-5p
- hsa-miR-5692c
- hsa-miR-513c-3p
- hsa-miR-4672
- hsa-miR-25-5p
- hsa-miR-4668-3p
- hsa-miR-6499-3p
- hsa-miR-1305
- hsa-miR-6837-5p
- hsa-miR-155-5p
- hsa-miR-6875-3p
- hsa-miR-5583-5p
- hsa-miR-6880-5p
- hsa-miR-5692b
- hsa-miR-500a-5p
- hsa-miR-34b-3p
- hsa-miR-4709-3p
- hsa-miR-3667-3p
- hsa-miR-4452
- hsa-miR-4724-5p
- hsa-miR-377-5p
- hsa-miR-34c-3p
- hsa-miR-195-5p
- hsa-miR-183-3p
- hsa-miR-1227-3p
- hsa-miR-466
- hsa-miR-505-3p
- hsa-miR-6516-5p
- hsa-miR-455-3p
- hsa-miR-4436b-3p
- hsa-miR-7-5p
- hsa-miR-497-5p
- hsa-miR-10a-5p
- hsa-miR-766-3p
- hsa-miR-6734-3p
- hsa-let-7a-5p
- hsa-miR-23b-3p
- hsa-miR-335-5p
- hsa-miR-7847-3p
- hsa-miR-658
- hsa-miR-27a-3p
- hsa-miR-4659b-3p
- hsa-miR-548c-3p
- hsa-miR-423-3p
- hsa-miR-3941
- hsa-miR-3606-3p
- hsa-miR-10b-5p
- hsa-miR-607
- hsa-miR-149-5p
- hsa-miR-7843-5p
- hsa-miR-2114-3p
- hsa-miR-4424
- hsa-miR-550b-2-5p
- hsa-miR-335-3p
- hsa-miR-26b-5p
- hsa-miR-7113-5p
- hsa-miR-4659a-3p
- hsa-miR-6715a-3p
- hsa-miR-3689d
- hsa-miR-4731-3p
- hsa-miR-6514-5p
- hsa-miR-4802-5p
- hsa-miR-6838-5p
- hsa-miR-103a-3p
- hsa-miR-16-5p
- hsa-miR-877-3p
- hsa-miR-363-5p
- hsa-miR-338-5p
- hsa-miR-6823-3p
- hsa-miR-21-5p
- hsa-miR-193b-3p
- hsa-miR-216a-3p
- hsa-miR-6851-5p
- hsa-miR-33a-3p
- hsa-miR-6879-5p
- hsa-miR-4632-5p
- hsa-miR-4778-3p
- hsa-miR-6086
- hsa-miR-5186
- hsa-miR-4685-5p
